Barrett'S Adenocarcinoma
Homo sapiens, Harmonizome dataset DisGeNET Gene-Disease Associations

Link: https://www.disgenet.org/browser/0/1/0/C1332460
Set type: disease
Association: gene-disease associations curated from genetic association studies
Measurement: genetic association by data aggregation from genome-wide association and other genetic association studies

Genes (30):
- AICDA (activation induced cytidine deaminase)
- APC (APC regulator of Wnt signaling pathway)
- BCL2 (BCL2 apoptosis regulator)
- BRAF (B-Raf proto-oncogene, serine/threonine kinase)
- CTNNB1 (catenin beta 1)
- EGFR (epidermal growth factor receptor)
- EPHB2 (EPH receptor B2)
- ERBB2 (erb-b2 receptor tyrosine kinase 2)
- GRB7 (growth factor receptor bound protein 7)
- HRAS (HRas proto-oncogene, GTPase)
- HSPB1 (heat shock protein family B (small) member 1)
- HSPB2 (heat shock protein family B (small) member 2)
- HSPB3 (heat shock protein family B (small) member 3)
- KRAS (KRas proto-oncogene, GTPase)
- KRT20 (keratin 20)
- LIAT1 (ligand of ATE1)
- MAP2K7 (mitogen-activated protein kinase kinase 7)
- MAPK1 (mitogen-activated protein kinase 1)
- MGMT (O-6-methylguanine-DNA methyltransferase)
- MT-CO2 (mitochondrially encoded cytochrome c oxidase II)
- PDCD4 (programmed cell death 4)
- PTGS2 (prostaglandin-endoperoxide synthase 2)
- RHBDF2 (rhomboid 5 homolog 2)
- SAFB (scaffold attachment factor B)
- SI (sucrase-isomaltase)
- SLC67A1 (solute carrier family 67 member 1)
- SOCS1 (suppressor of cytokine signaling 1)
- SOCS3 (suppressor of cytokine signaling 3)
- TP53 (tumor protein p53)
- VEGFA (vascular endothelial growth factor A)
